CFAP161 (Homo sapiens): relations recorded in MSigDB transcription factor motif sets

CFAP161 has its expression controlled by ATP12A; FOXF2; FOXO1; GATA1; GATA6; KAT2B; NFE2L1; NFIL3; PAX4; SP3; STAT5A; STAT6; TCF3; ZEB1.